# mmu-miR-3076-3p

Organism: Mus musculus
Source: Enrichr library TargetScan microRNA 2017
Set type: predicted targets of a microRNA
Resource: http://www.targetscan.org/

Genes (1588):
Aadacl4 Aak1 Aars2 Abat Abcb10 Abcb9 Abcc1 Abcc12 Dcc Abce1 Abhd12 Abhd13 Abhd2 Abtb2 Acaa1a Acacb Acap2 Acer2 Acp3 Acsl4 Actn2 Acvr1c Acvr2a Acvr2b Adam11
Adam12 Adamts17 Adamts1 Adar Adarb1 Adcy1 Adcy6 Adcy9 Add2 Adgrd1 Adgrf2 Adgrl1 Aff1 Aff3 Aggf1 Agpat2 Agrn Agtrap Ahctf1 Ahi1 Ahr Aif1l Ak2 Ak4 Akain1
Akap11 Akap6 Akt2 Akt3 Aktip Aldh1b1 Aldh6a1 Alg9 Alox15 Als2 Amer3 Amot Anapc2 Ank1 Ankrd12 Ankrd33b Ankrd44 Ano2 Antxr2 Ap1g1 Ap2b1 Ap3d1 Ap3m2 Ap3s2 Ap4e1
Apba2 Hap1 Apold1 Appl1 Aqp1 Aqp4 Arb2a Arfgef2 Arhgap20 Arhgap32 Arhgef12 Arhgef15 Arhgef16 Arhgef39 Arhgef9 Arid1b Arih1 Arl4d Arpp21 Arrdc4 Arsj Asb11 Asb8 Ascc3 Bnc1
Aspa Atad1 Atad3a ATAD3B Atf1 Atg12 Atp11a Atp6v0c Atp8b2 Atp8b4 Atpaf1 Atpsckmt Atxn1 Atxn1l AU040320 Aven B3galt6 B3gat1 B3gnt5 B4galt5 Bach1 BAGE2 BAGE3 BAGE4 BAGE5
Bahcc1 Baiap2 Baiap2l1 Banp Bbs1 Bckdhb Bcl2l11 Bcl7b Bdp1 Bend3 Bend7 Bhlhe40 Bhlhe41 Blk Bmper Bnc2 Bpnt2 Brap Brinp2 Brip1 Brk1 Brpf1 Brwd1 Brwd3 Bsn
Btbd9 Btf3l4 Btrc C10ORF105 C10ORF99 C11ORF16 C11ORF45 C11ORF87 C15ORF38-AP3S2 C15ORF40 C16ORF52 C18ORF25 C18ORF63 C1ORF123 C1ORF21 C1qtnf2 C1qtnf9 C21ORF91 C2cd2 C2cd4c C5ORF22 C6ORF89 C7ORF26 C8ORF37 C8ORF4
C8ORF46 C8ORF58 C9ORF47 C9ORF50 Ca10 Ca12 Cables1 Cacna1b Cacna1e Cacnb1 Cacnb4 Cacng4 Cacul1 Cald1 Caln1 Calu Camk2a Camk2d Camk2n1 Capn7 Capza1 Casd1 Cask Caskin1 Casp7
Casp9 Casz1 Cav3 Cavin3 Cavin4 Cbl Cbr4 Cbx5 Ccbe1 Ccdc141 Ccdc190 Ccdc3 Ccdc34 Ccdc88a Ccdc91 Ccl11 Ccn4 Ccnd2 Ccnl2 Ccnt2 Ccny Ccpg1 Cd109 Cd164 Cd200r1
Cd247 Cd2bp2 Cd300lg Cd320 Cd3g Cd93 Cdc14a Cdc14b Cdc27 Cdc42se2 Cdc73 Cdh15 Cdh2 Cdh6 Cdh8 Cdk13 Cdk15 Cdk18 Cdk2ap1 Cdk2ap2 Cdk5r1 Cdk6 Cdnf Cds1 Ceacam1
Cebpg Celf1 Celf4 Celsr1 Cemip2 Cenpb Cep104 Cep41 Cert1 Cfap184 Cfap44 Cggbp1 Chd5 Chd9 Chek1 Chmp2b Chn2 Chrna4 Chst15 Chst3 Cib2 Cibar2 Clasp2 Clcn3 Clcn5
Cldn19 Cldn23 Cln5 Clock Clspn Clvs1 Cmtm4 Cnnm1 Cnnm3 Cnot6 Cog4 Cog5 Col11a1 Col14a1 Col1a1 Col4a4 Col5a1 Col6a5 Cops8 Cox11 Cpeb2 Cpeb4 Cplx2 Cplx3 Cpne3
Cpt1a Cramp1 Creb3l2 Crebrf Creg1 Crim1 Crkl Crlf3 Crls1 Crocc Crppa Crtac1 Crtc1 Crtc3 Cry2 Csdc2 Csmd1 Csmd3 Csnk1d Csrnp2 Cstf1 CT62 Ctdspl Ctnna2 Ctnnd2
Ctr9 Ctse Ctxn1 Cux1 Cx3cl1 Cxcl12 Cxcr2 Cyb5b Cybb Cylc2 Cyld Cyp1a1 Cyp2s1 Cyp2u1 Cyp51 Cyp7a1 Cyth3 D630045J12Rik Dact3 Daw1 DAZ1 DAZ2 DAZ3 DAZ4 Dazl
Dbndd1 Dcaf12l1 Dcaf12l2 Dcaf4 Dck Dclk1 Dcp2 Dctn5 Dcun1d4 Dcun1d5 Ddhd1 Ddx25 Ddx46 Ddx5 Ddx52 Ddx54 Ddx6 Decr1 Degs1 Dennd1b Deptor Deup1 Dhx30 Dio2 Dio3
Diras2 Disc1 Dkk3 Dlg2 Dlgap2 Dmd Dmxl2 Dnajb12 Dnajb2 Dnajb7 Dnajc18 Dnajc5 Dner Dnm3 Dok5 Dpyd Drp2 Dpysl3 Dpysl5 Drd2 Drd4 Dsg1a Dsn1 Dstyk Dtd1
Dtl Dtx4 Dusp5 Dync1h1 Dynlt5 Dyrk1a E2f2 E2f6 E2f7 E2f8 Ebf1 Ecm2 Ect2l Eda2r Edn3 Egln1 Ehmt2 Eif3b Eif3h Eif4a3 Eif4e3 Eif4h Elac1 Elavl1 Elavl3
Elf3 Elf4 Elfn1 Elk4 Elmo1 Eloa Elovl6 Eml1 Eml4 Emsy Ensa Enthd1 Entrep3 Epb41l5 Epg5 Epha4 Epm2aip1 Epn1 Epn2 Erap1 Erbin Erc1 Erc2 Erlin2 Erp44
Errfi1 Esrp1 Esyt2 Etf1 Etnk1 Eva1a Evi2b Exd2 Exoc4 Exoc7 Exosc2 Eya3 Eya4 Faap100 Fads1 Fahd1 Fam13a Fam174b Fam216a Fam234b Fam32a Fam43b Fam76a Fam76b Fank1
Farp1 Fasn Fat3 Fat4 Fbn1 Fbn2 Fbxl16 Fbxo39 Fbxo44 Fech Fem1c Ffar3 Fgf1 Fgf13 Fgf5 Fgf9 Fhl1 Fign Fkbp9 Fkrp Fmn2 Fnbp1l Fndc3b Fnip2 Foxh1
Foxj3 Foxk2 Foxl1 Foxn2 Foxo3 Foxo4 Foxred2 Frmd4a Fsd1l Fstl5 Fxyd7 Fyco1 Fyttd1 Fzd1 Fzd4 Gabbr1 Gabra4 Gabrp Gad1 GAGE1 Galnt1 Galnt10 Gan Garin5b Gas1
Gata6 Gatad2b Gbgt1 Gclm Gdf11 Gdf9 Gdi2 Gfi1 Gfpt2 Gfra1 Gga2 Gipc2 Gipc3 Gna12 Gna13 Gnai1 Gnao1 Gnb3 Gnb4 Gng4 Golga1 Golga5 Golga7b Golt1b Gopc
Gosr1 Gosr2 Gpam Gpc4 Gpr107 Gpr12 Gpr137c Gpr158 Gpr173 Gpr26 Gpr39 Gpr55 Grap Grem2 Gria1 Gria2 Grik2 Grik3 Grin3a Gsg1l Gskip Gtf2h1 Gtf3c4 Gtpbp1 Gxylt1
H2aj H2az2 Hace1 Hadha Haus6 Hbegf Hcls1 Hcn4 Hdhd5 Heatr5a Hdc Hecw1 Hepacam Hephl1 Herc2 Hexim1 Heyl Hgs Hhipl2 Hic2 Hid1 Hipk2 Hjv Hlcs Hmgcr
Hmx1 Homez Hook1 Hoxb13 Hoxd8 Hoxd9 Hs6st3 Hsd17b13 Hsdl1 Hsf2bp Hspa12a Hspa4 Htra2 Hunk Hycc1 Hyou1 Ice2 Igdcc4 Igf1r Igsf9b Ikzf2 Ikzf4 Il17d Il17rd Il1rl1
Il22ra1 Il24 Impact Ing3 Inhbb Inpp5a Inpp5k Insm2 Insyn2a Ints6 Ipmk Ipo11 Ipo7 Ipo8 Ippk Iqce Iqgap1 Iqgap3 Irf2bp2 Irf4 Irgq Isg20l2 Isoc1 Itgb3 Itih5
Ivns1abp Iyd Jade2 Jag1 Jam3 Jchain Josd1 Jph3 Kank4 Kat2b Kazn Kbtbd11 Kbtbd12 Kcna5 Kcnc1 Kcne1 Kcnf1 Kcng3 Kcnh8 Kcnj15 Kcnk4 Kctd10 Kctd12 Kctd4 Kdm2a
Khnyn KIAA0355 KIAA0825 KIAA1147 Kif1b Kif21b Kif3a Kif5b Kif5c Kirrel3 Kitl Klf11 Klf13 Klhl18 Klhl23 Klhl28 Klhl3 Klhl30 Klhl9 Klk10 Kmo Kmt2c Kmt2e Kmt5c Kpna1
Kremen1 Krt32 Krt8 Krtap4-1 L2hgdh L3hypdh L3mbtl1 Lair1 Lamc1 Lamc2 Larp4b Lclat1 Lcor Lcp2 Ldb3 Dld Ldlrad4 Lepr Leprotl1 Lgi2 Lgi3 Lhfpl3 Lif Lifr Lima1 Limd2
Lin28a Lipg Lman1 Lmbr1 Lmnb2 Lmo7 Lmtk2 Lpar5 Lpp Lrig1 Lrp2 Lrp6 Lrp8 Lrrc1 Lrrc15 Lrrc2 Lrrc8a Lsamp Lsm12 Lsmem2 Ltbp2 Luzp1 LUZP6 Lynx1 Lypd6
Lyrm2 Lyz1 Macrod2 Mad2l1 Madd Mafg Magea5 Mal2 Map3k3 Map4 Map4k4 Marcks Mat1a Mat2b Matn3 Mau2 Mavs Mbd4 Mbnl3 Mbtps1 Mc1r Mc4r Mcu Mdfic Mecp2
Med17 Med22 Meioc Meis1 Metap1 Mettl25 Mex3a Mex3c Mfap3l Mff Mga Mgat3 Mgat4a Mgst1 Mical2 Mical3 Mier3 Mitf Mkrn2 Mlec Mlh3 Mllt1 Mllt6 Mmadhc Mn1
Mnt Mob3b Mobp Mocs1 Mon2 Morn3 Mpo Mprip Mpzl2 Mrc2 Mre11a Mro Mrpl19 Mrps10 Mrps7 Mrs2 Mrtfb Ms4a12 Msc Msrb3 Mtpn Mtx3 Mvb12b Mxd1 MYEOV
Myo19 Myo5b Myo5c Myo6 Myt1l N4bp1 N4bp2l1 Naa25 Naa40 Nacc2 Nalcn Nalf1 Nalf2 Nap1l2 Nap1l4 Napb Nat8l Nat9 Natd1 Nav2 Ncbp3 Ncf4 Ncoa5 Ndfip2 Ndor1
Ndufc2 Nectin4 Nefl Nek9 Nexmif Nfatc1 Nfatc3 Nfe2l1 Nfia Nfib Ngdn Nhlrc3 Ninl Nipal4 Nit1 Nktr Nkx2-3 Nkx3-2 Nlgn1 Nln Nme3 Nmrk1 Nmt1 Nos1ap Nphp1
Nphp4 Nploc4 Npnt Nptx1 Nptxr Npy1r Nr0b1 Nr2c2 Nr3c2 Nr4a2 Nr4a3 Nsd2 Nt5c2 Ntrk2 Ntrk3 Nubpl Nucb1 Nudt21 Nus1 Nxf1 Nxph3 Odam Olfm2 Onecut2 Opa1
Ophn1 Osbpl6 Osbpl7 Otud3 Otud7b Otulin Oxct1 Oxsr1 P3h2 Pabpc1l2a Pabpc1l2b Pafah1b1 Pappa Papss2 Pard3b Parva Pax2 Pax3 Pax5 Pax6 Pax7 Pcbp3 Pcdh1 Pcdh20 Pcdh7
Pcf11 Pcgf3 Pcmtd1 Pcp4l1 Pcsk2 Pcsk5 Pcyt1b Pdcd4 Pde11a Pde1b Pde4d Pde4dip Pde5a Pdk1 Pdk3 Pdpk1 Pdxk Pea15a Peak1 Pepd Pet117 Pex13 Pex26 Pfdn5 Pfkfb2
PGA3 PGA4 Pgap6 Pglyrp4 Pgs1 Phactr2 Phc3 Phf11 Phf14 Phka2 Phlda1 Phldb1 Phtf2 Phyhipl Pi15 Picalm Pigk Pigr Pigx Pih1d1 Pip4k2c Pirt Pitpna Pitpnm3 Pitx1
Pkdcc Pkdrej Pkhd1 Pkia Pla2g12a Pla2g2f Plag1 Plcb1 Plcb2 Plce1 Plch1 Plekha6 Plekha7 Plekhb1 Plekhg6 Plekhm1 Plekhm3 Plekhn1 Plg Plk2 Plxna1 Plxna2 Plxna4 Plxnb3 Pmpca
Pmpcb Polr2f Pot1a Pou2f1 Pou4f1 Ppargc1a Ppcdc Ppfia1 Ppfia2 Ppfibp1 Ppm1l Ppp1cc Ppp1r12b Ppp1r15b Ppp1r16b Ppp1r1c Ppp1r27 Ppp1r3b Ppp1r3f Ppp1r8 Ppp1r9a Ppp2r3a Prcd Prdm1 Prdm16
Prdx6 Prep Prickle1 Prkacb Prkca Prlr Prr14l Prr5l Prr9 Psd3 Psmb11 Psmc2 Psmd5 Psme4 Psmg4 Ptch1 Ptch2 Ptchd4 Ptdss1 Ptges Ptgfr Ptpn1 Ptpn14 Ptpn20 Ptpn3
Ptpn5 Ptpn7 Ptprc Ptprd Ptprq Pttg1ip Pxylp1 Pyroxd1 Rab11fip4 Rab11fip5 Rab20 Rab22a Rab28 Rab31 Rab35 Rab36 Rab3b Rab5b Rab6a Rab6b Rad51d Rala Ralgps2 Ranbp3l Rap1a
Rap2b Rapgef5 Rapgef6 Rapgefl1 Rasgef1b Rassf8 Rbbp5 Rbfox1 Rbfox2 Rbm25 Rbm33 Rbms2 Rbms3 Rcbtb1 Rcc2 Rcor1 Rcor3 Recql5 Reep1 Retreg3 Rexo4 Rftn1 Rgs6 Rimbp2 Rims3
Rin3 Riox1 Ripk2 Rit1 Rmnd5a Rmp64 Rnase6 Rnasel Rnf121 Rnf141 Rnf169 Rnf182 Rnf43 Rock2 Rogdi Rora Rpp30 Rprd1b Rps6ka2 Rps6kl1 Rragd Rras2 Rrm2b Rrp1b Rrp7a
Rspo1 Rsrc1 Rtkn2 Rtl5 Rtp1 Rubcn Rubcnl Runx2 S1pr1 Sacs Sall1 Sall2 Samd12 Samd5 Samd9l Samtor Sap30l Sar1a Sart3 Sbno1 Scaf11 Scara5 Scarb2 Scn1a Scnn1a
Sdhc Sec11a Sec14l2 Sec14l5 Sec62 Selenoh Selenot Sema3g Sema5a Senp2 Senp6 Septin3 SERPINA1 Sertad2 Sertm1 Sesn1 Setdb2 Sf3b3 Sfmbt2 Sfrp5 Sfxn5 Sgcg Sgk1 Sgk2 Sh3bgrl
Sh3bp5l Sh3pxd2a Sh3tc2 Shisa4 Shisa7 Shisa9 Shisal1 Shroom3 Shtn1 SIAH1 Sike1 Sim1 Sirt7 Six2 Skap2 Skp1 Slc10a7 Slc11a2 Slc12a2 Slc12a5 Slc12a6 Slc16a12 Slc17a6 Slc22a23 Slc23a1
Slc24a4 Slc25a19 Slc25a21 Slc25a27 Slc25a36 Slc25a40 Slc26a7 Slc28a1 Slc2a1 Slc30a1 Slc30a4 Slc30a7 Slc30a8 Slc30a9 Slc32a1 Slc35b4 Slc35d1 Slc35f2 Slc35f5 Slc35g2 Slc36a1 Slc39a9 Slc41a2 Slc44a1 Slc44a2
Slc5a3 Slc67a2 Slc6a15 Slc6a17 Slc6a8 Slc7a11 Slc9a9 Slco4c1 Slitrk1 Slk Smad3 Smad4 Smad5 Smarcc1 Smarce1 Smc1a Smc5 Smg1 Smg7 Smoc2 Smpd3 Sncg Snrpd3 Sntb2 Sntg2
Snx1 Snx10 Snx13 Snx18 Snx19 Snx24 Snx6 Socs4 Sorbs2 Sorl1 Sos1 Sox1 Sox11 Sox5 Sox6 Sp1 Sp7 Spata18 Spata6l Spata9 Specc1l Spef2 Speg Spock1 Spon1
Sppl3 Spr Spred1 Sprtn Spry3 Sptlc2 Sptssa Srf Srgap3 Srp54a Srprb Srsf10 Srsf2 Srsf7 Ss18l1 Ssh2 Ssr1 Ssr3 Sstr5 St13 St6gal1 St6galnac3 St8sia1 St8sia2 St8sia3
Stat1 Stat5b Stau2 Stim2 Stimate Stk24 Stk35 Stk36 Stpg1 Strip2 Strn Strn4 Stx16 Stx17 Stx1a Stx6 Suclg2 Sufu Suox Suv39h1 Synpo Sys1 Syt13 Syt2 Sytl5
Tab1 Tada1 Taf5l Tal1 Tanc2 Tango6 Tax1bp1 Tbc1d1 Tbc1d22a Tbc1d30 Tbc1d5 Tbc1d9 TCP10L2 Tcp11l1 Tdrd6 Tef Tenm1 Tent5a Tet2 Tet3 Tfap2c Tgfbr1 Tgoln2 Thrb Thrsp
Thsd4 Thsd7a Thtpa Tifa Tigd5 Tjp2 Tk2 Tll2 Tln2 Tmcc1 Tmcc2 Tmem106a Tmem115 Tmem121b Tmem127 Tmem132c Tmem151b Tmem164 Tmem167b Tmem170b Tmem185b Tmem200a Tmem242 Tmem245 Tmem25
Tmem263 Tmem266 Tmem268 Tmem33 Tmem35a Tmem42 Tmem43 Tmem79 Tmem87b Tmprss3 Tmsb4x Tmtc1 Tmtc3 Tmx3 Tmx4 Tnfaip1 Tnfaip2 Tnfaip8l2 Tnfrsf19 Tnfsf4 Tnnc1 Tnpo1 Tnrc6b Tnrc6c Tns2
Tomm20 Tomm34 Tomm40l Tor1aip1 Tpd52l1 Tpd52l2 Tpm1 Tppp Tprn Trabd Tradd Traf3 Traf6 Trak1 Tram2 Trank1 Trappc10 Trdn Treml2 Trim25 Trim32 Trim37 Trim45 Trim6 Trim67
Trim9 Trmt10a Trmt9b Trp53i11 Trp53inp2 Trpc1 Trpc4ap Trpv3 Tslp Tspan33 Tspan9 Tspyl4 Ttc28 Ttc3 Ttc8 Ttll1 Ttn Ttpal Tub Tusc3 Twf1 Twsg1 Txlng Uba6 Ubac2
Ube2h Ube2ql1 Ube2r2 Ubl4a Ubn2 Ubqln1 Ubr1 Ucn2 Ufsp2 Uhmk1 Uhrf1 Uhrf2 Unc13a Unc5b Unc5d Unk Upf3b Uqcrq Usb1 Usp14 Usp15 Usp31 Usp37 Usp7 Usp9x
Ust Utp25 Vangl1 Vapa Vapb Vat1l Vipr2 Vps13c Vps26a Vps26b Vps37a Vps37c Vps52 Vps53 Vrk1 Vti1a Vwa3b Wasf2 WASHC2A WASHC2C Wdfy2 Wdr20 Wdr36 Wdr48 Wdr5
Wdr72 Wee2 Wnk4 Wrn Wscd1 Wwox Wwp2 Xk Xpo5 Xrcc1 Xrcc5 Xrra1 Xylt1 Ykt6 Yme1l1 Zbed4 Zbtb1 Zbtb11 Zbtb14 Zbtb24 Zbtb41 Zbtb42 Zc2hc1a Zc3h12b Zc3h12c
Zcchc7 Zdbf2 Zdhhc1 Zdhhc2 Zdhhc3 Zfand2a Zfand6 Zfhx3 Zfp106 Zfp12 Zfp148 Zfp185 Zfp24 Zfp280d Zfp365 Zfp37 Zfp382 Zfp410 Zfp428 Zfp445 Zfp507 Zfp512 Zfp518b Zfp583 Zfp618
Zfp629 Zfp639 Zfp661 Zfp691 Zfp692 Zfp697 Zfp704 Zfp746 Zfp827 Zfp879 Zfp91 Zhx2 Zic5 Zik1 Zkscan3 Zkscan5 Zkscan6 Zmat3 Zmat4 Zmiz1 Zmym2 ZNF154 ZNF248 ZNF275 ZNF286A
ZNF286B ZNF417 ZNF483 ZNF558 ZNF587 ZNF839 Znhit1 Znrf1 Zranb1 Zscan12 Zscan2 Zxda
